esophageal atresia/tracheoesophageal fistula
Rattus norvegicus, Rat Genome Database disease ontology annotations

A gastrointestinal system disease that is characterized by abnormal development of the esophagus and trachea where the upper esophagus does not connect (atresia) to the lower esophagus and stomach and may also include tracheoesophageal fistula where the esophagus and the trachea are abnormally connected which allows fluids from the esophagus to get into the airways and interfere with breathing.

Identifier: DOID:0080171
Synonyms: Ea-Tef; esophageal atresia and/or tracheoesophageal fistula; esophageal atresia with or without tracheoesophageal fistula; tracheoesophageal fistula with or without esohageal atresia
Parent terms: is a esophageal atresia; is a Tracheoesophageal Fistula
Evidence codes: IEP expression pattern; ISO sequence orthology; ISS sequence or structural similarity

Genes annotated directly (23):
- Add1 (adducin 1): ISO from ClinVar PMID:32641753
- Alx4 (ALX homeobox 4): ISO from ClinVar PMID:19692347
- Cdh23 (cadherin-related 23): ISO from ClinVar PMID:28492532
- Chd7 (chromodomain helicase DNA binding protein 7): ISO from ClinVar PMID:16763960
- Ctnna3 (catenin alpha 3): ISO PMID:35199045
- Ep300 (EP300 lysine acetyltransferase): ISO from ClinVar PMID:25741868
- Gli2 (GLI family zinc finger 2): IEP PMID:12947339
- Hnf1b (HNF1 homeobox B): ISO PMID:35199045
- Itsn1 (intersectin 1): ISO from ClinVar PMID:32641753
- Kif1a (kinesin family member 1A): ISO from ClinVar PMID:25741868
- Klhl17 (kelch-like family member 17): ISO from ClinVar PMID:32641753
- Kmt2d (lysine methyltransferase 2D): ISO from ClinVar
- Loxhd1 (lipoxygenase homology PLAT domains 1): ISO from ClinVar PMID:24033266
- Mycn (MYCN proto-oncogene, bHLH transcription factor): ISO from ClinVar PMID:15821734
- Nog (noggin): ISO PMID:17260385; ISS from MouseDO
- Ogt (O-linked N-acetylglucosamine (GlcNAc) transferase): ISO from ClinVar PMID:25741868
- Pax3 (paired box 3): ISO from ClinVar PMID:20127975
- Polr2b (RNA polymerase II subunit B): ISO from ClinVar PMID:32641753
- Sclt1 (sodium channel and clathrin linker 1): ISO from ClinVar PMID:25741868
- Shh (sonic hedgehog signaling molecule): IEP PMID:25003913
- Smad6 (SMAD family member 6): ISO from ClinVar PMID:28492532
- Tcf4 (transcription factor 4): ISO from ClinVar PMID:16199547
- Tlr9 (toll-like receptor 9): ISO from ClinVar PMID:32641753
